# DNA recombinase auxiliary factor complex

Organism: Candida dubliniensis CD36
Source: Gene Ontology annotations
Aspect: cellular component
Evidence codes: IEA electronic annotation

A protein complex that binds to a recombinase and incrseases its activity.

Genes annotated directly (1):
- CD36_32900 (uncharacterized protein): part of, IEA

Identifier: GO:0120231
Synonyms: DNA recombinase accessory factor complex; DNA recombinase activator complex
Parent terms: is a enzyme activator complex
